Organism: Homo sapiens
Source: MSigDB 2026.2.Hs, Human Phenotype Ontology

Members (127):
- STIL (STIL centriolar assembly protein)
- PRPS1 (phosphoribosyl pyrophosphate synthetase 1)
- FUS (FUS DNA/RNA binding protein)
- SMC1A (structural maintenance of chromosomes 1A)
- KLHL40 (kelch like family member 40)
- PNPT1 (polyribonucleotide nucleotidyltransferase 1)
- SETBP1 (SET binding protein 1)
- SCN3A (sodium voltage-gated channel alpha subunit 3)
- ZIC2 (Zic family zinc finger 2)
- C2CD3 (C2 domain containing 3 centriole elongation regulator)
- AFF4 (ALF transcription elongation factor 4)
- RBSN (rabenosyn, RAB effector)
- RTL1 (retrotransposon Gag like 1)
- WDR83OS (WD repeat domain 83 opposite strand)
- KRT14 (keratin 14)
- FDFT1 (farnesyl-diphosphate farnesyltransferase 1)
- PIGY (phosphatidylinositol glycan anchor biosynthesis class Y)
- SPG11 (SPG11 vesicle trafficking associated, spatacsin)
- GAS1 (growth arrest specific 1)
- PGAP1 (post-GPI attachment to proteins inositol deacylase 1)
- FGF4 (fibroblast growth factor 4)
- SPOP (speckle type BTB/POZ protein)
- TCEAL1 (transcription elongation factor A like 1)
- SYNE1 (spectrin repeat containing nuclear envelope protein 1)
- MAP2K2 (mitogen-activated protein kinase kinase 2)
- TRIO (trio Rho guanine nucleotide exchange factor)
- RNU2-2 (RNA, U2 small nuclear 2)
- ITCH (itchy E3 ubiquitin protein ligase)
- SLC1A4 (solute carrier family 1 member 4)
- CAMLG (calcium modulating ligand)
- BLM (BLM RecQ like helicase)
- SCN1A (sodium voltage-gated channel alpha subunit 1)
- DALRD3 (DALR anticodon binding domain containing 3)
- KRT5 (keratin 5)
- TGIF1 (TGFB induced factor homeobox 1)
- MTRFR (mitochondrial translation release factor in rescue)
- PGAP2 (post-GPI attachment to proteins 2)
- RNF13 (ring finger protein 13)
- YY1 (YY1 transcription factor)
- IKZF2 (IKAROS family zinc finger 2)
- DHRSX (dehydrogenase/reductase X-linked)
- FGF8 (fibroblast growth factor 8)
- CLN8 (CLN8 transmembrane ER and ERGIC protein)
- MAP2K1 (mitogen-activated protein kinase kinase 1)
- ACTA1 (actin alpha 1, skeletal muscle)
- TSEN54 (tRNA splicing endonuclease subunit 54)
- GNE (glucosamine (UDP-N-acetyl)-2-epimerase/N-acetylmannosamine kinase)
- NODAL (nodal growth differentiation factor)
- DCHS1 (dachsous cadherin-related 1)
- FAT4 (FAT atypical cadherin 4)
- RALGAPA1 (Ral GTPase activating protein catalytic subunit alpha 1)
- ATP13A2 (ATPase cation transporting 13A2)
- LONP1 (lon peptidase 1, mitochondrial)
- PIGU (phosphatidylinositol glycan anchor biosynthesis class U)
- DEGS1 (delta 4-desaturase, sphingolipid 1)
- ALS2 (alsin Rho guanine nucleotide exchange factor ALS2)
- WSB2 (WD repeat and SOCS box containing 2)
- SEPSECS (Sep (O-phosphoserine) tRNA:Sec (selenocysteine) tRNA synthase)
- PGAP3 (post-GPI attachment to proteins phospholipase 3)
- PPP2R1A (protein phosphatase 2 scaffold subunit Aalpha)
- MGAT2 (alpha-1,6-mannosyl-glycoprotein 2-beta-N-acetylglucosaminyltransferase)
- WDR26 (WD repeat domain 26)
- PTPN23 (protein tyrosine phosphatase non-receptor type 23)
- SPTLC2 (serine palmitoyltransferase long chain base subunit 2)
- CLCN6 (Cl-/H+ antiporter 6)
- UGDH (UDP-glucose 6-dehydrogenase)
- CDON (cell adhesion associated, oncogene regulated)
- SHH (sonic hedgehog signaling molecule)
- TRAPPC12 (trafficking protein particle complex subunit 12)
- BRAF (B-Raf proto-oncogene, serine/threonine kinase)
- TOR1A (torsin family 1 member A)
- DISP1 (dispatched RND transporter family member 1)
- PLCH1 (phospholipase C eta 1)
- LRPPRC (leucine rich pentatricopeptide repeat containing)
- GNPTAB (N-acetylglucosamine-1-phosphate transferase subunits alpha and beta)
- COG5 (component of oligomeric golgi complex 5)
- COL7A1 (collagen type VII alpha 1 chain)
- DOT1L (DOT1 like histone lysine methyltransferase)
- PSAT1 (phosphoserine aminotransferase 1)
- PIGO (phosphatidylinositol glycan anchor biosynthesis class O)
- PIGL (phosphatidylinositol glycan anchor biosynthesis class L)
- FOXH1 (forkhead box H1)
- DNM1L (dynamin 1L)
- DLL1 (delta like canonical Notch ligand 1)
- NRCAM (neuronal cell adhesion molecule)
- AFG2A (AAA ATPase AFG2A)
- TRIP4 (thyroid hormone receptor interactor 4)
- EPG5 (ectopic P-granules 5 autophagy tethering factor)
- TSEN15 (tRNA splicing endonuclease subunit 15)
- FGFR1 (fibroblast growth factor receptor 1)
- SORD (sorbitol dehydrogenase)
- CRIPTO (cripto, EGF-CFC family member)
- POLR1A (RNA polymerase I subunit A)
- PTCH1 (patched 1)
- SPTLC1 (serine palmitoyltransferase long chain base subunit 1)
- TSEN34 (tRNA splicing endonuclease subunit 34)
- TSEN2 (tRNA splicing endonuclease subunit 2)
- ERLIN1 (ER lipid raft associated 1)
- BORCS8 (BLOC-1 related complex subunit 8)
- FDXR (ferredoxin reductase)
- SIX3 (SIX homeobox 3)
- PIGV (phosphatidylinositol glycan anchor biosynthesis class V)
- ASPA (aspartoacylase)
- GLI2 (GLI family zinc finger 2)
- MEG3 (maternally expressed 3)
- DLK1 (delta like non-canonical Notch ligand 1)
- ALG12 (ALG12 alpha-1,6-mannosyltransferase)
- SPOUT1 (SPOUT domain containing methyltransferase 1)
- COL2A1 (collagen type II alpha 1 chain)
- CDKL5 (cyclin dependent kinase like 5)
- UBTF (upstream binding transcription factor)
- TRMT2B (tRNA methyltransferase 2B)
- PIGW (phosphatidylinositol glycan anchor biosynthesis class W)
- SPTBN4 (spectrin beta, non-erythrocytic 4)
- MYO1H (myosin IH)
- DPM1 (dolichyl-phosphate mannosyltransferase subunit 1, catalytic)
- SON (SON DNA and RNA binding protein)
- PDHA1 (pyruvate dehydrogenase E1 subunit alpha 1)
- SLC5A6 (solute carrier family 5 member 6)
- UBQLN2 (ubiquilin 2)
- SIGMAR1 (sigma receptor chaperone 1)
- KRAS (KRas proto-oncogene, GTPase)
- TARDBP (TAR DNA binding protein)
- TBCK (TBC1 domain containing kinase)
- ADNP (activity dependent neuroprotector homeobox)
- STAG2 (STAG2 cohesin complex component)
- MECP2 (methyl-CpG binding protein 2)

Gene set: HP_GASTROSTOMY_TUBE_FEEDING_IN_INFANCY
Gastrostomy tube feeding in infancy. Feeding problem necessitating gastrostomy tube feeding. [HPO_CONTRIBUTOR:DDD_ncarter]
Exact source: HP:0011471
